microRNA set: GO0017059 serine c palmitoyltransferase complex
Species: Mus musculus
Database: miEAA, miRWalk GO mature

microRNAs (2):
- mmu-miR-15a-5p
- mmu-miR-451a
